pimr133
Danio rerio, FishEnrichr library GO Biological Process 2018

Set type: genes annotated to a Gene Ontology biological process

Genes (53):
- pimr142 (Pim proto-oncogene, serine/threonine kinase, related 142)
- id1 (inhibitor of DNA binding 1, HLH protein)
- pimr150 (Pim proto-oncogene, serine/threonine kinase, related 150)
- cyld (CYLD lysine 63 deubiquitinase)
- tnika (TRAF2 and NCK interacting kinase a)
- tbl3 (transducin beta like 3)
- pimr156 (Pim proto-oncogene, serine/threonine kinase, related 156)
- map3k2 (mitogen-activated protein kinase kinase kinase 2)
- pimr131 (Pim proto-oncogene, serine/threonine kinase, related 131)
- pimr141 (Pim proto-oncogene, serine/threonine kinase, related 141)
- rps18 (ribosomal protein S18)
- LOC101883541 (serine/threonine-protein kinase pim-1)
- stk26 (serine/threonine protein kinase 26)
- cdk19 (cyclin dependent kinase 19)
- pimr140 (Pim proto-oncogene, serine/threonine kinase, related 140)
- bap1 (BRCA1 associated deubiquitinase 1)
- pimr147 (Pim proto-oncogene, serine/threonine kinase, related 147)
- rpl35 (ribosomal protein L35)
- pimr136 (Pim proto-oncogene, serine/threonine kinase, related 136)
- pimr153 (Pim proto-oncogene, serine/threonine kinase, related 153)
- pimr158 (Pim proto-oncogene, serine/threonine kinase, related 158)
- tnikb (TRAF2 and NCK interacting kinase b)
- map3k3 (mitogen-activated protein kinase kinase kinase 3)
- map3k8 (mitogen-activated protein kinase kinase kinase 8)
- pimr152 (Pim proto-oncogene, serine/threonine kinase, related 152)
- ccnjl (cyclin J like)
- ddb1 (damage specific DNA binding protein 1)
- pimr145 (Pim proto-oncogene, serine/threonine kinase, related 145)
- pimr144 (Pim proto-oncogene, serine/threonine kinase, related 144)
- pimr151 (Pim proto-oncogene, serine/threonine kinase, related 151)
- cks2 (CDC28 protein kinase regulatory subunit 2)
- pimr159 (Pim proto-oncogene, serine/threonine kinase, related 159)
- ccno (cyclin O)
- pimr130 (Pim proto-oncogene, serine/threonine kinase, related 130)
- pimr138 (Pim proto-oncogene, serine/threonine kinase, related 138)
- june (JunE proto-oncogene, AP-1 transcription factor subunit)
- LOC796099 (serine/threonine-protein kinase pim-1-like)
- pimr132 (Pim proto-oncogene, serine/threonine kinase, related 132)
- jun (Jun proto-oncogene, AP-1 transcription factor subunit)
- rab11fip4a (RAB11 family interacting protein 4 (class II) a)
- oxsr1a (oxidative stress responsive kinase 1a)
- pimr167 (Pim proto-oncogene, serine/threonine kinase, related 167)
- id4 (inhibitor of DNA binding 4)
- jund (JunD proto-oncogene, AP-1 transcription factor subunit)
- id3 (inhibitor of DNA binding 3)
- map3k4 (mitogen-activated protein kinase kinase kinase 4)
- pimr146 (Pim proto-oncogene, serine/threonine kinase, related 146)
- pimr135 (Pim proto-oncogene, serine/threonine kinase, related 135)
- rpl36 (ribosomal protein L36)
- pimr154 (Pim proto-oncogene, serine/threonine kinase, related 154)
- map3k1 (mitogen-activated protein kinase kinase kinase 1, E3 ubiquitin protein ligase)
- si:ch211-165a10
- pimr148 (Pim proto-oncogene, serine/threonine kinase, related 148)
